GO term: oligosaccharyltransferase complex binding
Species: Danio rerio
Database: Gene Ontology annotations
Description: Binding to an oligosaccharyltransferase complex.
Identifier: GO:0062062
Parent terms: is a protein-containing complex binding
Aspect: molecular function
Evidence codes: IBA biological aspect of ancestor

Genes annotated directly (1):
- tmem258 (transmembrane protein 258): enables, IBA
